# HP_RETINAL_HOLE

Organism: Homo sapiens
Source: MSigDB 2026.2.Hs, Human Phenotype Ontology

Retinal hole. A full-thickness defect in the retina. [https://orcid.org/0000-0002-0736-9199]

Members (6):
- FZD4 (frizzled class receptor 4)
- COL2A1 (collagen type II alpha 1 chain)
- CTNNB1 (catenin beta 1)
- LRP5 (LDL receptor related protein 5)
- NDP (norrin cystine knot growth factor NDP)
- ZNF408 (zinc finger protein 408)

Exact source: HP:0011530
